Hystrix cristata: curated Gene Ontology annotations
Source: UniProt-GOA
Evidence codes: ISS sequence or structural similarity

extracellular exosome (cellular component, GO:0070062)
- APOE (Apolipoprotein E): located in, ISS

extracellular region (cellular component, GO:0005576)
- APOE: located in, ISS

extracellular vesicle (cellular component, GO:1903561)
- APOE: located in, ISS

multivesicular body, internal vesicle (cellular component, GO:0097487)
- APOE: located in, ISS

sarcoplasm (cellular component, GO:0016528)
- MB (Myoglobin): located in, ISS

melanosome organization (biological process, GO:0032438)
- APOE: involved in, ISS

removal of superoxide radicals (biological process, GO:0019430)
- MB: involved in, ISS

nitrite reductase activity (molecular function, GO:0098809)
- MB: enables, ISS

oxygen carrier activity (molecular function, GO:0005344)
- MB: enables, ISS

peroxidase activity (molecular function, GO:0004601)
- MB: enables, ISS
